Organism: Homo sapiens
Source: Harmonizome dataset ChEA Transcription Factor Targets
Set type: transcription factor
Association: target gene-transcription factor associations from low-throughput or high-throughput transcription factor functional studies
Measurement: association by data aggregation

Genes (1703):
A2M, AASDH, ABCA2, ABCB11, ABCC10, ABCC5, ABCC6, ABHD17B, ABRA, ABTB2, ACADSB, ACBD3, ACKR4, ACOT9, ACOXL, ACTG1, ACTR3, ACTRT3, ACVR1C, ACYP2, ADAM12, ADAM20, ADAM21, ADAM24P, ADAM32,
ADAMDEC1, ADAMTSL4, ADARB2, ADAT2, ADCY10, ADCY5, ADD3, ADGRG7, ADI1, ADIPOQ, ADORA3, ADPRH, ADRA1B, ADRB1, AFG2A, AFM, AGA, AGAP1, AGBL2, AGBL3, AGFG1, AGGF1, AGO4, AGR2, AGTR1,
AHCYL2, AHI1, AICDA, AIG1, AIM2, AKAP19, AKIP1, AKIRIN1, AKR1C4, AKR7A2, AKT1, ALAS2, ALB, ALDH1A2, ALMS1, ALOXE3, AMBN, AMD1P2, AMELX, AMFR, ANAPC10, ANGPT1, ANK3, ANKAR, ANKEF1,
ANKRD28, ANKRD34B, ANKRD49, ANKS4B, ANP32A, AP3B1, AP4B1, AP5M1, APC, APOBEC2, APOOL, AQP11, ARAF, ARF1, ARGLU1, ARHGAP39, ARHGAP6, ARID4B, ARIH1, ARL5B, ARL6, ARMCX1, ARMCX2, ARR3, ARRDC2,
ARRDC4, ASB5, ASIC5, ASPA, ASTE1, ATAD2, ATG3, ATG4A, ATIC, ATL2, ATOH7, ATP11B, ATXN2L, ATXN7, AXIN1, AZI2, B2M, B3GALNT1, B3GALT2, B3GAT3, B3GNT5, BACH2, BAG4, BAMBI, BAP1,
BARHL1, BARX1, BATF, BBS12, BCHE, BCL6, BCOR, BHLHE22, BIRC2, BIRC3, BLMH, BLVRA, BMI1, BMP2, BMP5, BMPER, BNC1, BOLL, BORCS7, BPHL, BRCC3, BRD1, BRF2, BRI3, BRMS1L,
BROX, BRSK2, BSPRY, BTBD1, BUB3, C12orf60, C16orf46, C16orf78, C19orf18, C1GALT1C1, C1QTNF2, C1R, C20orf96, C21orf91, C3orf52, C4orf33, C5orf24, C6orf118, C6orf62, C9orf43, CA1, CA2, CA3, CABLES1, CACHD1,
CACNA1B, CACNA1D, CACNA2D1, CALB1, CALCR, CALM3, CAMK2B, CARF, CARNMT1, CASP1, CASQ2, CAVIN4, CBL, CBR4, CBX4, CBX5, CCDC125, CCDC127, CCDC172, CCDC174, CCDC178, CCDC3, CCDC54, CCDC73, CCDC77,
CCDC82, CCDC88A, CCER1, CCL20, CCL7, CCNA2, CCNJ, CCNY, CCP110, CCR3, CCR9, CD14, CD200R1, CD200R1L, CD209, CD247, CD3E, CDC14B, CDC42EP3, CDC50A, CDCP1, CDH1, CDH22, CDH4, CDK11B,
CDK14, CDK16, CDKAL1, CDKL4, CDNF, CEBPB, CELF1, CENPC, CENPP, CENPT, CEP131, CFAP184, CFAP20, CFAP95, CFH, CFL2, CGA, CGAS, CGGBP1, CGRRF1, CHD6, CHIA, CHM, CHN1, CHRAC1,
CHRM2, CHST9, CHUK, CISD2, CLCA4, CLCC1, CLDN17, CLDN18, CLDN2, CLEC1A, CLEC3A, CLEC4D, CLIP2, CLK2, CLK4, CLMB, CLPP, CLVS1, CMAHP, CMTM6, CNDP2, CNGB3, CNNM1, CNNM3, CNR1,
CNTN4, COBL, COG7, COL10A1, COL3A1, COL4A5, COL5A2, COLEC10, COMMD2, COMMD8, COPA, COPRS, COQ2, COX11, COX18, COX8C, CP, CPA3, CPB1, CPN1, CPNE3, CPOX, CPSF7, CRB1, CREB3L2,
CREBRF, CREBZF, CRIPT, CRISP2, CRISPLD1, CRLS1, CROT, CRTAP, CRYGB, CSDE1, CSN3, CSNK1G1, CSNK1G3, CSNK2A1, CSPG5, CST3, CST8, CSTF2T, CTBP1, CTLA4, CTNND2, CTSG, CTTNBP2, CUL1, CUL4A,
CUTC, CWC15, CXCL9, CYB5R2, CYBB, CYC1, CYP17A1, CYP2C8, CYP2C9, CYP7A1, CYRIB, CYSLTR2, CYYR1, DAB2IP, DAD1, DAG1, DAZAP1, DCAF12L1, DCAF12L2, DCAF17, DCDC1, DCLK2, DCN, DCTN4, DCUN1D1,
DDI2, DDX3Y, DENND5B, DFFA, DGKK, DHX30, DIO2, DIO3, DIPK1C, DLC1, DLX2, DLX4, DMC1, DMD, DMGDH, DMTF1, DNA2, DNAAF11, DNAAF6, DNAJB4, DNAJC16, DNAJC24, DNM1L, DNTTIP1, DNTTIP2,
DOCK4, DOHH, DONSON, DPH6, DPM1, DRAM2, DRP2, DSC3, DST, DTNBP1, DTWD1, DTX2, DUS4L, DUSP28, DYNC1LI1, DYNC2I1, DYNC2LI1, DYNLT3, DYRK1A, DZIP1L, E2F8, EAF2, EDA2R, EDEM1, EDRF1,
EEA1, EEF1AKMT1, EEF1B2, EEF1E1, EEF2K, EFCAB9, EGFR, EGLN2, EGR1, EGR2, EHMT1, EID2, EIF1AY, EIF2S3, EIF3B, EIF4A2, EIF4G2, EIF4H, ELAPOR2, ELAVL2, ELOA, EMC4, EMC7, EN2, ENAM,
ENDOD1, ENPP6, EPB41L3, EPB41L4A, EPC2, EPHA7, EPHB6, EPM2A, EQTN, ERG28, ERICH3, ERMN, ESD, ESR1, ESR2, ESRRG, ETV5, EXO5, EXOSC9, EXT1, F8, F8A1, F9, FABP1, FABP2,
FAM114A1, FAM149B1, FAM170A, FAM204A, FAM3C, FAM76B, FAM91A1, FASLG, FASTKD1, FBLN2, FBXL4, FBXL5, FBXL7, FBXO33, FBXO34, FBXO4, FBXO7, FBXO8, FBXW8, FCAMR, FEM1B, FER, FGB, FGD4, FGF14,
FGFBP3, FHAD1, FILIP1L, FJX1, FLYWCH2, FMR1NB, FNBP1L, FNBP4, FNDC3B, FOXE1, FOXN2, FOXO1, FRMD8, FSHB, FURIN, FUT8, FUT9, FXR1, FXYD1, FZD3, FZD6, G6PC2, GAB3, GABARAPL1, GABPA,
GALNT1, GALNT12, GATAD1, GBE1, GCA, GCH1, GCK, GDAP1, GDF10, GEMIN8, GFM2, GFRAL, GGNBP2, GIN1, GIPC3, GJA3, GJA9, GJC1, GK5, GLCCI1, GLCE, GLIPR1L2, GLRA2, GLRA3, GLRX3,
GLTPD2, GLUD1, GLYCAM1, GLYR1, GMDS, GMPS, GNA11, GNA12, GNAO1, GNAQ, GNAZ, GNG10, GNG4, GNG5, GNL3, GOLPH3L, GOLT1B, GORAB, GOSR2, GPAA1, GPAT4, GPC5, GPCPD1, GPHN, GPR119,
GPR171, GPR174, GPR21, GPR34, GPR37, GPR85, GPR87, GPRASP1, GPRIN1, GPS1, GPSM1, GREM2, GRIK2, GRIN2D, GRM5, GRSF1, GSTO1, GSTO2, GTF2A1L, GTF2H5, GUF1, GULP1, GYPA, GZMH, H1-5,
H2BC17, H2BC6, H3-3B, H3C11, H3C3, H4C12, H4C2, H4C3, H4C4, H4C6, HACD1, HACE1, HARBI1, HASPIN, HBS1L, HDGF, HEATR5A, HEPH, HERC3, HIBADH, HIC2, HID1, HIF1A, HINT1, HIPK3,
HLA-E, HMGN3, HMX3, HOMER1, HOOK1, HOOK2, HOXA13, HP1BP3, HPS3, HRAS, HRH4, HS3ST3B1, HSD3B1, HSF1, HSFY2, HSPE1, HTR1A, HTRA1, HUNK, HYCC1, HYOU1, IAPP, IARS2, ICMT, ICOS,
IFI16, IFNA13, IFNA14, IFNA4, IFNA5, IFNA6, IFNGR2, IFT57, IFT74, IGBP1, IGFBP3, IGFBPL1, IGSF11, IK, IKBKG, IL10, IL12RB2, IL17D, IL20RB, IL33R, IMMP1L, IMMP2L, IMPACT, IMPG1, INIP,
INPP5A, INSIG2, INSM2, INTS1, INTS10, INTS15, IPO5, IRAK1BP1, IRF5, IRX4, ISL1, ITFG2, ITGA9, ITGB3BP, ITPRID2, JAG1, JAG2, JAM2, JCHAIN, JOSD1, KBTBD12, KBTBD2, KBTBD3, KCNAB1, KCNB1,
KCND3, KCNJ16, KCNJ6, KCNK15, KDM5D, KDM6A, KHDC3L, KHDRBS2, KIF15, KIF5A, KIN, KLF11, KLF12, KLF13, KLHL1, KLHL24, KLHL31, KLHL5, KLRC2, KNOP1, KRTAP13-2, KRTAP16-1, KRTAP6-1, KRTAP6-2, KRTAP9-1,
L3MBTL4, LANCL2, LANCL3, LARP6, LARP7, LCE5A, LENG8, LEO1, LEP, LETM2, LHFPL6, LIF, LIFR, LILRB4, LIN28B, LIPF, LIPT2, LMBRD1, LMLN, LMNB1, LMOD2, LNPK, LOC100505841, LOC100652824, LONRF3,
LORICRIN, LPAR6, LPCAT1, LPCAT4, LPGAT1, LRATD1, LRIF1, LRIT2, LRRC1, LRRC19, LRRC28, LRRC4, LRRC58, LRRC8A, LRRN1, LRRTM2, LSG1, LTAP1, LUM, LY96, LYPD3, LYPD6B, MAB21L2, MACROD2, MAD2L1,
MAFA, MAGED2, MAGI1, MAN1A1, MAP2, MAP3K5, MAPK10, MAPK8IP1, MAPK9, MARCHF8, MARVELD2, MATCAP2, MBD3L2, MBL2, MBP, MBTPS2, MCC, MCM8, MCM9, ME2, MED30, MED7, MESD, METAP1, METTL13,
METTL21C, METTL24, METTL27, MFAP3L, MFN1, MGA, MGAT2, MGAT5B, MGLL, MIA2, MIB1, MICB, MINPP1, MLST8, MME, MMUT, MND1, MOB1A, MOGAT1, MORN2, MOS, MOXD1, MPC1, MPC2, MPLKIP,
MREG, MRGPRX1, MRGPRX2, MRPL1, MRPL17, MRPL57, MRPS23, MRS2, MS4A10, MS4A13, MSTN, MTBP, MTFR2, MTHFD2, MTMR2, MTNAP1, MTNR1A, MTSS1, MUC15, MUC19, MYBL1, MYBPC1, MYEF2, MYH8, MYL6B,
MYO1E, MYO3A, MYOC, NAA10, NAB1, NAE1, NAGPA, NALCN, NAMPT, NBN, NCAPG2, NCS1, NDP, NDUFA12, NDUFB3, NEK10, NELL2, NEMP2, NEO1, NEU4, NEXN, NFATC1, NFIB, NFIL3, NGLY1,
NIPA1, NIT2, NKTR, NKX2-6, NKX6-2, NMBR, NME7, NMT2, NOL10, NOP58, NOX3, NPAS2, NPLOC4, NPNT, NPVF, NPY6RP, NR1H5P, NRAS, NRG4, NRIP1, NRROS, NSDHL, NSF, NSL1, NSMCE2,
NSMCE3, NT5C1B, NTAQ1, NTS, NUCKS1, NUP160, NUP210, NUP43, NUPR1, NUSAP1, NXF2, NXPE2, OARD1, OCEL1, OCLN, OGN, OLAH, OLFML2B, OR10A2, OR10A3, OR10A5, OR10AG1, OR10G2, OR10G7, OR10G9,
OR10J1, OR11G2, OR11H4, OR12D2, OR12D3, OR13C3, OR13G1, OR14C36, OR14J1, OR1A1, OR1B1, OR1D2, OR1J1, OR1J2, OR1L6, OR1N2, OR1Q1, OR2A12, OR2A14, OR2AG1, OR2AG2, OR2AK2, OR2B6, OR2D3, OR2F1,
OR2H2, OR2K2, OR2L13, OR2M3, OR2M5, OR2T4, OR2Y1, OR3A2, OR3A3, OR4A15, OR4A16, OR4A47, OR4A5, OR4C11, OR4C13, OR4C15, OR4C3, OR4C45, OR4C46, OR4C6, OR4D2, OR4D5, OR4E2, OR4K2, OR4M1,
OR4N2, OR4Q3, OR51B2, OR51E2, OR51F2, OR51G2, OR51S1, OR52A5, OR52B6, OR52E2, OR52E8, OR52I2, OR52N2, OR56A3, OR56A4, OR56B1, OR56B4, OR5A1, OR5AC2, OR5B17, OR5B21, OR5B3, OR5D14, OR5D16, OR5H14,
OR5H2, OR5I1, OR5K1, OR5K3, OR5K4, OR5L2, OR5M1, OR5M11, OR5M3, OR5M8, OR5M9, OR5P2, OR5P3, OR5T2, OR5V1, OR6B1, OR6C1, OR6C3, OR6C6, OR6C65, OR6C68, OR6C75, OR6C76, OR6N1, OR7A17,
OR7C1, OR7E24, OR7G3, OR8A1, OR8B12, OR8B4, OR8D1, OR8D4, OR8G1, OR8G2P, OR8H1, OR8H2, OR8I2, OR8K1, OR9G4, OR9I1, OR9Q2, ORC4, OSBPL10, OSBPL2, OSTM1, OTUD6B, OVOS2P, OXA1L, P2RX5,
P2RY12, P3H1, PABPC5, PAFAH1B1, PAK5, PALS1, PALS2, PAQR9, PARP11, PARP12, PAXX, PBX1, PBXIP1, PCBP1, PCBP2, PCDH18, PCDHB10, PCDHB11, PCDHB14, PCDHB15, PCDHB17P, PCDHB18P, PCDHB4, PCDHB5, PCDHB7,
PCDHGA9, PCDHGB1, PCDHGB2, PCLO, PCSK1N, PCSK7, PDC, PDCD11, PDCD6IP, PDE1A, PDE1C, PDE4D, PDGFA, PDHA2, PDIK1L, PDLIM5, PDS5B, PDXP, PDZRN3, PELI1, PELI2, PFN4, PGBD1, PGBDF, PGCKA1,
PGGT1B, PHB1, PHC3, PHF21A, PHF6, PHKB, PHLDA2, PHOSPHO2, PHTF1, PHTF2, PI4K2A, PI4KB, PIAS3, PIAS4, PIGL, PIGQ, PIGU, PIH1D2, PIK3C2A, PIK3CA, PIP4P1, PIP4P2, PIWIL4, PKDREJ, PKIG,
PKN1, PKNOX2, PLA2G12A, PLCE1, PLCG1, PLD5, PLEKHB1, PLEKHF2, PLN, PLSCR1, PLXNA1, PM20D2, PMEPA1, PMPCA, PMPCB, PNKD, POC1B, POGLUT3, POGZ, POLR1A, POLR2B, POLR3E, PON2, POP1, POP4,
PORCN, POT1, POU1F1, POU3F4, PPBP, PPM1B, PPM1L, PPP1R12A, PPP1R1C, PPP1R21, PPP2R1A, PPP2R5A, PPP3CB, PRB1, PRDX3, PREP, PRH1, PRICKLE1, PRIMA1, PRKAA1, PRKAB2, PRKCE, PRKCSH, PRKD3, PRKDC,
PRKN, PRKRA, PROSER2, PRPSAP2, PRSS1, PRSS3, PRTG, PSD3, PSMA2, PSMC2, PSMC3, PSMD2, PSMF1, PSPC1, PTBP3, PTDSS2, PTEN, PTGES2, PTGR3, PTH1R, PTPMT1, PTPN2, PTPN4, PTPRO, PTX3,
PURA, PURB, PUS10, PUS7, PXT1, QKI, R3HDM1, RAB21, RAB33A, RAB6A, RAB9A, RABGAP1, RABL3, RAC1, RAI2, RALGPS2, RANBP17, RANBP9, RAP1GDS1, RAP2B, RARS2, RASEF, RASSF6, RAX, RBBP6,
RBM26, RBM41, RBMS2, RBP4, RCOR2, RCOR3, RECK, REEP5, REG1A, REP15, REPIN1, REPS1, RERG, REXO2, RFX3, RFX6, RGS1, RHAG, RHBDL3, RHOBTB3, RHOV, RICTOR, RIN3, RIOX1, RIOX2,
RIPPLY1, RLIG1, RLN1, RNASE6, RNF115, RNF128, RNF133, RNF146, RNF149, RNF170, RNF182, RNF4, ROCK2, RPGR, RPL10A, RPL26, RPL30, RPL7L1, RPP38, RPRM, RPS19BP1, RPS20, RPS27, RPS27L, RPS6KA6,
RPUSD2, RSBN1, RTCA, RTL3, RTN4, RWDD1, S100A9, S100G, SAA2, SALL3, SANBR, SAP30, SARAF, SASH3, SASS6, SBSPON, SCAF11, SCAND1, SCN1B, SCPEP1, SDF4, SDSL, SEC16B, SEC22B, SEC23B,
SEH1L, SEM1, SEMA6D, SEPSECS, SEPTIN12, SEPTIN7, SEPTIN8, SERBP1, SERF1A, SERINC1, SERPINA3, SERPINA5, SERPINB12, SERPINB7, SERPINB8, SERPIND1, SERPINI2, SERTAD4, SESN1, SETD5, SETDB1, SFTPA1, SGMS1, SH3GL1, SH3GLB2,
SHISA3, SHOC1, SHOX2, SHROOM3, SIAH1, SIDT2, SKIC8, SLAMF1, SLC10A4, SLC12A1, SLC12A2, SLC13A4, SLC15A2, SLC16A1, SLC17A1, SLC17A2, SLC17A6, SLC22A23, SLC25A12, SLC25A16, SLC25A26, SLC25A3, SLC25A36, SLC25A46, SLC26A7,
SLC29A4, SLC30A4, SLC30A8, SLC35A3, SLC35E3, SLC35E4, SLC38A9, SLC39A12, SLC45A2, SLC4A7, SLC5A7, SLC6A13, SLC6A17, SLC7A11, SLC7A13, SLC7A4, SLC7A8, SLC8A1, SLC9B1, SLCO6A1, SLF1, SLFN12L, SLITRK4, SLITRK5, SLITRK6,
SLX4IP, SMAD2, SMAP1, SMAP2, SMARCA1, SMARCA5, SMARCC2, SMARCE1, SMC3, SMC6, SMCHD1, SMCP, SMOC1, SMPDL3A, SNCA, SNRNP200, SNRNP48, SNRPE, SNX13, SNX16, SNX18, SNX25, SNX33, SOCS6, SOWAHA,
SP3, SPAG16, SPAG5, SPAG9, SPART, SPATA16, SPATA4, SPATA9, SPATS2L, SPG7, SPICE1, SPOCK3, SPPL2B, SPRR1B, SPRR2E, SPRR2F, SPRR3, SPRY3, SPTA1, SPTBN1, SRARP, SREK1, SRP54, SRSF11, SRSF6,
SSR1, SSR3, ST6GALNAC2, ST6GALNAC3, ST8SIA4, STAG1, STAG2, STARD3NL, STARD6, STARD8, STIL, STK11, STK17B, STK24, STK31, STK38L, STK39, STMN2, STX17, STX19, STXBP1, STYXL2, SUCNR1, SULT1E1, SUMO3,
SUV39H1, SYCP1, SYN3, SYNJ2, SYT1, SYT4, SYT9, SYTL5, TAAR1, TAAR2, TAAR6, TAAR8, TAAR9, TACC1, TACC2, TACO1, TADA2A, TAF11, TAF6L, TAF7, TAF7L, TAF9, TAF9B, TAGLN3, TANC1,
TAS2R10, TAS2R14, TAS2R16, TAS2R3, TAS2R31, TAS2R39, TAS2R42, TAS2R60, TATDN2, TBC1D10A, TBC1D12, TBC1D20, TBCA, TBL1XR1, TBP, TBX18, TBX22, TBX4, TCAIM, TCEAL8, TCEAL9, TCERG1, TCHHL1, TCIM, TCP11,
TCP11X2, TDG, TEAD4, TECRL, TEKT2, TENM1, TERB1, TES, TESMIN, TEX12, TEX13A, TEX15, TEX47, TFAP2D, TFB1M, TFG, TGFA, THEMIS, THOC1, THYN1, TIAM1, TICRR, TIGAR, TIPARP, TIPIN,
TJP1, TK2, TKTL1, TLCD4, TLE1, TLR7, TM2D1, TM9SF3, TMED3, TMEM107, TMEM126A, TMEM163, TMEM167A, TMEM185A, TMEM260, TMEM266, TMEM268, TMEM42, TMEM9B, TMOD3, TMPRSS11D, TMPRSS11E, TMPRSS11F, TMPRSS15, TMTC1,
TMTC4, TMX3, TNFAIP8, TNMD, TNPO1, TOMM34, TOR1AIP1, TP53BP1, TP53I11, TP63, TPRG1L, TPRN, TRAF3, TRIM13, TRIM23, TRIM31, TRIM38, TRIM59, TRIM8, TRIQK, TRMT1, TRMT10C, TRMT11, TRO, TRPS1,
TRPV6, TSFM, TSHB, TSNAX, TSPAN13, TSPAN14, TSPAN6, TTC14, TTC3, TTC32, TTC34, TTC39C, TTN, TUBGCP2, TUSC1, TXNL1, TXNRD3, TYR, TYRP1, UAP1L1, UBA6, UBAC2, UBAP2, UBASH3B, UBB,
UBE2D1, UBE2F, UBE2J1, UBE2K, UBE3C, UBE4B, UBIAD1, UBP1, UBQLN4, UBQLNL, UBR3, UBTD1, UBTD2, UCHL5, UCK1, UFL1, UGT2A2, UGT2B10, UGT2B7, UHMK1, UIMC1, UNC5A, UQCRB, UQCRFS1, URGCP,
USB1, USP1, USP14, USP2, USP26, USP44, USP7, USP9X, USPL1, UTP6, UTS2B, UTY, UXT, VAPA, VAV3, VCAM1, VCPKMT, VDAC3, VEGFC, VEPH1, VEZF1, VIP, VN1R1, VN1R4, VNN1,
VNN3P, VPS13A, VPS37A, VPS41, VPS54, VSIG4, VSTM2B, VTA1, VTCN1, VTI1B, WAC, WDR11, WDR13, WDR31, WDR33, WDR36, WDR45, WDR45B, WDR53, WDR91, WNK1, WNT9A, WSB2, XCR1, XIAP,
XKR6, XPO4, XPO5, XRCC1, YAP1, YIPF5, YIPF7, YTHDF1, YWHAB, ZBTB18, ZBTB24, ZBTB39, ZBTB40, ZC2HC1A, ZC3H11A, ZC3H6, ZCCHC7, ZCCHC8, ZCCHC9, ZDHHC15, ZFAND6, ZFHX4, ZFTA, ZFX, ZG16,
ZHX1, ZIC5, ZKSCAN8, ZMAT1, ZMIZ1, ZMPSTE24, ZMYND11, ZNF207, ZNF217, ZNF239, ZNF280C, ZNF282, ZNF354C, ZNF365, ZNF474, ZNF567, ZNF606, ZNF613, ZNF638, ZNF646, ZNF654, ZNF692, ZNF771, ZNF830, ZNRF2,
ZPBP, ZRANB1, ZWINT

Gene list: RCOR1
REST corepressor 1. This gene encodes a protein that is well-conserved, downregulated at birth, and with a specific role in determining neural cell differentiation. The encoded protein binds to the C-terminal domain of REST (repressor element-1 silencing transcription factor). [provided by RefSeq, Aug 2011] (NCBI Entrez Gene Database, 23186)
Link: http://www.ncbi.nlm.nih.gov/gene/23186
